Organism: Caenorhabditis elegans
Source: Alliance of Genome Resources curated wild-type expression

Genes expressed here (4):
- abu-14 (Activated in Blocked Unfolded protein response): (adult Ce, in situ reporter) PMID:25361578; (L4-adult molt Ce, in situ reporter) PMID:25361578; 1 more
- abu-7 (Activated in Blocked Unfolded protein response): (Nematoda Life Stage, in situ reporter) PMID:25361578
- idpa-3 (Glycine Rich Secreted Protein): (Nematoda Life Stage, in situ reporter) PMID:36259463
- rib-1 (Exostosin-1 homolog): (3-fold embryo Ce, in situ reporter) PMID:28068429; (2-fold embryo Ce, in situ reporter) PMID:28068429; 3 more

Structure: grinder
a structure surrounds the lumen of pharyngeal terminal bulb that is formed by folded cuticles and serves the function of grinding up food, bacteria.
Identifier: WBbt:0008408
Parent terms: is a extracellular component; part of terminal bulb
